# MSC (musculin)

Organism: Homo sapiens
Source: ChEA3 tissue library, adipose
Content: genes co-expressed with the factor in samples of this tissue

Co-expressed genes (300):
ATF5, UNC5B, TRIB3, NPAS2, COL16A1, KLHDC7B, CA5BP1, MYH15, MAFG, GARS1, KCNG1, TICAM1, SLC9A1, AFAP1, ADM2, SESN2, RP11-309L24.6, GLI2, C11orf24, PVR, IER3, CDH2, MARS1, DACT1, RUSC2,
SLC7A1, SRM, NKIRAS2, CHAC1, PDE1C, CBX4, CARS1, DIRAS1, ALPK2, ADAM12, GSDME, MN1, DCLK2, SHMT2, SLC3A2, PDLIM4, PODNL1, ITGA11, MICAL2, NGF, IRAK1, RAB33A, BAMBI, MARCHF4, CMKLR2,
PCK2, SERPINH1, SLC38A1, MTHFD2, GLIS2, DTD1, SERPINE2, CTB-63M22.1, GAREM2, ZNF668, GADD45A, GATAD2A, ASNS, GTPBP2, POSTN, CBS, SIAH2, NRSN2, PPME1, EIF2S2, QSOX1, HSPA5, ABCC1, KCTD1, PSAT1,
SCARF2, KRT7, TAFA5, EPHB3, AARS1, OTUB2, FBXO10, RNF187, LONP1, GDF15, BRSK1, BGN, LRP12, PPDPF, ATG9A, COL5A1, C9orf50, PLPP4, CTC-487M23.8, PTK7, TMEM250, FEZ1, TNFRSF12A, YARS1, KCTD15,
REXO2, LOXL2, SNAI1, ADAMTS7, SPOCK1, TMEM201, ABTB2, SLC6A9, ARSB, NACC1, ADCY1, SLC38A7, SYDE1, MEX3B, ACTBP9, RCAN1, AJUBA, ZSWIM4, SSTR1, FZD8, BBC3, TRAF3, HMGN2P17, FICD, FLNC,
COMT, FTH1P3, XPOT, EVA1A, LIMS4, RAB32, MTHFD1L, FTH1P12, SLC7A5, P4HA2, NREP, MFAP2, PCDHGA2, CLGN, XRCC6P2, ATP10A, TPM2, PCDHGB5, FBLIM1, PIP5K1A, ARHGEF2, VAC14, COL12A1, THBS1, CREB3L1,
LDHAP5, VASN, SPHK1, CDC42EP1, PLOD3, CDR2L, PDLIM7, ERCC2, PEDS1, CEMIP, PDLIM2, RBCK1, METRNL, TXNDC12, NRG1, TOR1A, RP11-941H19.1, SRC, PPP1R18, ASB6, ADAMTS7P3, SHROOM3, CERCAM, BMPER, OSGIN1,
TGFB1I1, MOCOS, SERPINB7, KRT33B, SH3BP4, SARS1, PYCR1, CTD-2270N23.1, MPV17L2, FZD7, NOP16, IARS1, SLC24A2, P4HA3, ADGRA2, B3GNT9, LDHAP3, CTPS1, CCN2, KLF16, TMEFF1, B3GALT6, PCDHAC2, UCK2, DDAH1,
GDF6, SELENOM, CCN1, CNN2P4, HOMER3, MEIS3, CLCF1, RHBDD2, ERF, RPS4XP11, TREX2, SPATA2, SLC39A4, FTH1P4, HAPLN1, TOM1, KCNH1, YIF1B, VDR, SMYD3, NUPR1, LRRC8D, IFI27L2, RCC2, ULBP2,
SNX25, RP11-196G11.1, SACK1G, PCDHGA3, BRINP2, RAI1, RNH1, AP2S1, MEGF6, CDK16, RPSAP61, SLC7A11, KIRREL3, EXT1, RHOD, TLCD3A, EN1, LMO7, MYDGF, EXTL1, NCDN, SSH1, AP3D1, TPM1, INHBA,
SLC9A7P1, RPL10P5, ALG3, TNFRSF11B, ANKRD37, HSPA13, KIF7, CNN1, RPS2P7, CCDC74A, SSR4, CTD-2192J16.22, OPCML, RARA, ELK1, HHIPL1, CLEC11A, CHLSN, RP11-407P2.1, SRXN1, FAM86JP, KCTD17, P4HA1, TENM2, RP11-10G12.1,
KRT87P, HSPA9, WNK4, MTX1LP, PLXNA1, YIPF2, TENM4, SH3GL1, RCN3, ABCF1, RPS4XP8, ACTG1P15, IP6K3, ALDH1L2, LMAN2, ERICH2, TMEM217, NCS1, FKRP, CCIN, EFEMP2, SLC35A2, SORCS2, SEC24D, SLC31A1
